gamma-aminobutyric acid:proton antiporter activity
Bos taurus, Gene Ontology annotations

Enables the transfer of a solute or solutes from one side of a membrane to the other according to the reaction: 4-aminobutanoate(out) + H+(in) = 4-aminobutanoate(in) + H+(out).

Identifier: GO:0140800
Parent terms: is a proton transmembrane transporter activity; is a gamma-aminobutyric acid transmembrane transporter activity; is a secondary active monocarboxylate transmembrane transporter activity; is a amino acid:monoatomic cation antiporter activity
Aspect: molecular function
Evidence codes: IEA electronic annotation

Genes annotated directly (1):
- SLC32A1 (solute carrier family 32 member 1): enables, IEA
